Gene list: scf ubiquitin ligase complex
Species: Homo sapiens
Database: Harmonizome dataset COMPARTMENTS Curated Protein Localization Evidence Scores
Description: A ubiquitin ligase complex in which a cullin from the Cul1 subfamily and a RING domain protein form the catalytic core; substrate specificity is conferred by a Skp1 adaptor and an F-box protein. SCF complexes are involved in targeting proteins for degradation by the proteasome. The best characterized complexes are those from yeast and mammals (with core subunits named Cdc53/Cul1, Rbx1/Hrt1/Roc1). (Gene Ontology, GO_0019005)
Set type: cellular component
Association: protein-cellular component associations by integrating evidence from manual literature curation
Measurement: association by literature curation

Genes (26):
FBXL19, FBXW7, FBXO4, FBXO6, FBXO9, FBXO44, CUL1, BTRC, FBXW11, FBXO27, FBXW5, USP47, FBXL3, FBXL5, FBXO17, SKP2, SKP1, CCNF, RBX1, FBXL15, FBXO31, FBXO25, FBXL7, FBXO2, FBXO15,
FBXW8
